# Inh L1-5 Vip Phldb3 (id:293)

Organism: Homo sapiens
Source: Enrichr library HuBMAP ASCT plus B augmented w RNAseq Coexpression
Set type: marker genes of a cell type
Resource: https://hubmapconsortium.github.io/ccf-asct-reporter/

Genes (100):
- RBFOX1 (RNA binding fox-1 homolog 1)
- ASTN1 (astrotactin 1)
- FNBP1L (formin binding protein 1 like)
- MARK1 (microtubule affinity regulating kinase 1)
- EPHA7 (EPH receptor A7)
- LRP1B (LDL receptor related protein 1B)
- MAP2 (microtubule associated protein 2)
- NLGN1 (neuroligin 1)
- RUNX1T1 (RUNX1 partner transcriptional co-repressor 1)
- FRAS1 (Fraser extracellular matrix complex subunit 1)
- MMP16 (matrix metallopeptidase 16)
- PCDHB10 (protocadherin beta 10)
- KCNT2 (potassium sodium-activated channel subfamily T member 2)
- RYR2 (ryanodine receptor 2)
- TENM2 (teneurin transmembrane protein 2)
- OPCML (opioid binding protein/cell adhesion molecule like)
- PRKG1 (protein kinase cGMP-dependent 1)
- PCDHB4 (protocadherin beta 4)
- WASF3 (WASP family member 3)
- PCDHB5 (protocadherin beta 5)
- FRZB (frizzled related protein)
- TPM1 (tropomyosin 1)
- CALD1 (caldesmon 1)
- CHRDL1 (chordin like 1)
- PCDHB12 (protocadherin beta 12)
- PARD3B (par-3 family cell polarity regulator beta)
- PBX1 (PBX homeobox 1)
- CPNE4 (copine 4)
- SEMA5B (semaphorin 5B)
- PLCB4 (phospholipase C beta 4)
- PTPRD (protein tyrosine phosphatase receptor type D)
- LTBP1 (latent transforming growth factor beta binding protein 1)
- EGF (epidermal growth factor)
- ANO2 (anoctamin 2)
- SLIT2 (slit guidance ligand 2)
- CADM2 (cell adhesion molecule 2)
- FSTL1 (follistatin like 1)
- TDRP (testis development related protein)
- ZNF423 (zinc finger protein 423)
- COL25A1 (collagen type XXV alpha 1 chain)
- NCKAP1 (NCK associated protein 1)
- ERC2 (ELKS/RAB6-interacting/CAST family member 2)
- TRDN (triadin)
- GUCY1A2 (guanylate cyclase 1 soluble subunit alpha 2)
- MAP1B (microtubule associated protein 1B)
- PTPRS (protein tyrosine phosphatase receptor type S)
- KALRN (kalirin RhoGEF kinase)
- DCLK1 (doublecortin like kinase 1)
- PCDHB3 (protocadherin beta 3)
- CTNNA3 (catenin alpha 3)
- COL11A1 (collagen type XI alpha 1 chain)
- TMEM47 (transmembrane protein 47)
- UNC5D (unc-5 netrin receptor D)
- ANK2 (ankyrin 2)
- ITSN1 (intersectin 1)
- PARD3 (par-3 family cell polarity regulator)
- LGALSL (galectin like)
- LIFR (LIF receptor subunit alpha)
- HFM1 (helicase for meiosis 1)
- NLGN4X (neuroligin 4 X-linked)
- CLCN4 (Cl-/H+ antiporter 4)
- MAPK10 (mitogen-activated protein kinase 10)
- PCDHB15 (protocadherin beta 15)
- TENM3 (teneurin transmembrane protein 3)
- RHOBTB1 (Rho related BTB domain containing 1)
- GRID2 (glutamate ionotropic receptor delta type subunit 2)
- FAM13C (family with sequence similarity 13 member C)
- THSD7B (thrombospondin type 1 domain containing 7B)
- PDZRN3 (PDZ domain containing ring finger 3)
- CACNA2D1 (calcium voltage-gated channel auxiliary subunit alpha2delta 1)
- TACR3 (tachykinin receptor 3)
- ADGRL3 (adhesion G protein-coupled receptor L3)
- MEGF10 (multiple EGF like domains 10)
- DOK5 (docking protein 5)
- FBXL7 (F-box and leucine rich repeat protein 7)
- LIMCH1 (LIM and calponin homology domains 1)
- ADAMTS3 (ADAM metallopeptidase with thrombospondin type 1 motif 3)
- LRCH2 (leucine rich repeats and calponin homology domain containing 2)
- ACSS3 (acyl-CoA synthetase short chain family member 3)
- CTNND2 (catenin delta 2)
- ST8SIA2 (ST8 alpha-N-acetyl-neuraminide alpha-2,8-sialyltransferase 2)
- PRICKLE2 (prickle planar cell polarity protein 2)
- ZNF462 (zinc finger protein 462)
- SHISA6 (shisa family member 6)
- FHOD3 (formin homology 2 domain containing 3)
- MPDZ (multiple PDZ domain crumbs cell polarity complex component)
- PPFIA2 (PPFI scaffold protein A2)
- CAP2 (cyclase associated actin cytoskeleton regulatory protein 2)
- ANOS1 (anosmin 1)
- BRINP1 (BMP/retinoic acid inducible neural specific 1)
- FIGN (fidgetin, microtubule severing factor)
- FAT3 (FAT atypical cadherin 3)
- PABPC5 (poly(A) binding protein cytoplasmic 5)
- PTN (pleiotrophin)
- ERBB4 (erb-b2 receptor tyrosine kinase 4)
- MAGEL2 (MAGE family member L2)
- CSRNP3 (cysteine and serine rich nuclear protein 3)
- OTOGL (otogelin like)
- PRKAA2 (protein kinase AMP-activated catalytic subunit alpha 2)
- RNF150 (ring finger protein 150)
